Organism: Drosophila melanogaster
Source: Alliance of Genome Resources disease annotations

Associated genes (5):
- akirin (akirin): implicated, CEA (P{KK102799}unspecified) PMID:25180232
- brm (brahma): implicated, CEA (P{GD4507}unspecified) PMID:25180232
- mor (moira): implicated, CEA (P{GD1257}unspecified) PMID:25180232
- park (parkin): implicated, CEA (PBac{PB}park<c00062>) PMID:24005326; CEA (PBac{WH}park<f01950>) PMID:24005326
- Rel (Relish): implicated, CEA (P{KK109851}unspecified) PMID:25180232

Disease: opportunistic bacterial infectious disease
A bacterial infectious disease that results in infection by bacteria in individuals whose host defense mechanisms have been compromised.
Identifier: DOID:0050340
Parent terms: is a bacterial infectious disease
